# S-adenosylmethionine-dependent methyltransferase activity

Organism: Macaca mulatta
Source: Gene Ontology annotations
Aspect: molecular function
Evidence codes: IBA biological aspect of ancestor; IEA electronic annotation

Catalysis of the transfer of a methyl group from S-adenosyl-L-methionine to a substrate.

Genes annotated directly (2):
- COMTD1 (catechol-O-methyltransferase domain containing 1): enables, IBA
- HEMK2 (HemK methyltransferase 2, ETF1 glutamine and histone H4 lysine): enables, IBA

Genes annotated directly: enables, IEA (40):
- ALKBH8 (alkB homolog 8, tRNA methyltransferase)
- BUD23 (BUD23 rRNA methyltransferase and ribosome maturation factor)
- CARNMT1 (carnosine N-methyltransferase 1)
- COQ3 (coenzyme Q3, methyltransferase)
- COQ5 (coenzyme Q5, methyltransferase)
- EEF1AKMT1 (EEF1A lysine methyltransferase 1)
- EMG1 (EMG1 N1-specific pseudouridine methyltransferase)
- FTSJ1 (FtsJ RNA 2'-O-methyltransferase 1)
- HEMK1 (HemK methyltransferase family member 1)
- INMT (indolethylamine N-methyltransferase)
- LOC114669849
- MEPCE (methylphosphate capping enzyme)
- METTL13 (methyltransferase 13, eEF1A N-terminus and K55)
- METTL14 (methyltransferase 14, N6-adenosine-methyltransferase non-catalytic subunit)
- METTL4 (methyltransferase 4, N6-adenosine)
- METTL5 (methyltransferase 5, N6-adenosine)
- METTL8 (methyltransferase 8, tRNA N3-cytidine)
- MRM1 (mitochondrial rRNA methyltransferase 1)
- MRM3 (mitochondrial rRNA methyltransferase 3)
- NDUFAF5 (NADH:ubiquinone oxidoreductase complex assembly factor 5)
- NNMT (nicotinamide N-methyltransferase)
- NOP2 (NOP2 nucleolar protein)
- NSUN3 (NOP2/Sun RNA methyltransferase 3)
- NSUN4 (NOP2/Sun RNA methyltransferase 4)
- PEMT (phosphatidylethanolamine N-methyltransferase)
- PNMT (phenylethanolamine N-methyltransferase)
- PRMT7 (protein arginine methyltransferase 7)
- PRMT8 (protein arginine methyltransferase 8)
- SETD3 (SET domain containing 3, actin N3(tau)-histidine methyltransferase)
- SPOUT1 (SPOUT domain containing methyltransferase 1)
- SUV39H1 (SUV39H1 histone lysine methyltransferase)
- TARBP1 (tRNA guanosine 2 -O-methyltransferase TARBP1)
- THUMPD3 (THUMP domain containing 3)
- TMT1A (thiol methyltransferase 1A)
- TMT1B (thiol methyltransferase 1B)
- TPMT (thiopurine S-methyltransferase)
- TRMT11 (tRNA methyltransferase 11 homolog)
- TRMT9B (tRNA methyltransferase 9B (putative))
- UQCRH (ubiquinol-cytochrome c reductase hinge protein)
- ZCCHC4 (zinc finger CCHC-type containing 4)

Further genes annotated to more specific terms (125):
TRMT1L, METTL22, MRM2, AS3MT, HPD, SETD4, KMT2C, TRMT61B, FDXACB1, ETFBKMT, METTL21A, SETD2, SETD1B, ATPSCKMT, SMYD1, NSD1, DNMT1, TRMT2A, PCMTD1, TP53BP1, METTL1, SETD6, EEF1AKMT3, METTL15, SETD5,
DNMT3A, DOT1L, F7BNB2, NSD3, METTL2A, METTL21C, ANTKMT, SMYD3, NTMT1, ASMT, NSUN2, FBL, SETMAR, METTL18, KMT2B, METTL6, TRMT61A, TFB1M, PRMT3, SETD7, DNMT3B, TRDMT1, TRMT10C, NTMT2, EEF2KMT,
EZH2, CARM1, SUV39H2, PRDM8, TGS1, RNMT, METTL16, METTL3, TRMT13, FBLL1, PCIF1, TLK2, JARID2, A0A5F8AD37, KMT2A, LOC703857, RRP8, SMYD5, KMT2D, METTL25B, PCMT1, KMT5B, ASH1L, LRTOMT, PRMT1,
PRDM2, TRMT2B, TRMT5, SETDB2, KMT5A, VCPKMT, GNMT, PRMT6, PRDM9, METTL23, DIMT1, FTSJ3, PRMT2, PRDM16, CSKMT, A0A1D5RB22, SETBP1, FBXO11, NSUN5, SMYD4, GAMT, EHMT2, EZH1, PRDM6, EEF1AKMT2,
THUMPD2, TFB2M, CAMKMT, SMYD2, PRMT9, TRMT10A, METTL9, NSD2, TRMT10B, DPH5, TRMT1, COMT, SETD1A, SETDB1, ALG9, HNMT, TRMO, PRMT5, ICMT, NDUFAF7, PCMTD2, LCMT1, EHMT1, KMT5C, NSUN6

Identifier: GO:0008757
Synonyms: S-adenosyl methionine-dependent methyltransferase activity; SAM-dependent methyltransferase activity
Parent terms: is a methyltransferase activity
Child terms with annotated genes: phosphatidyl-N-methylethanolamine N-methyltransferase activity (1); DNA (cytosine-5-)-methyltransferase activity (3); phenylethanolamine N-methyltransferase activity (1); phosphatidylethanolamine N-methyltransferase activity (1); protein C-terminal S-isoprenylcysteine carboxyl O-methyltransferase activity (1); protein-L-isoaspartate (D-aspartate) O-methyltransferase activity (4); nicotinamide N-methyltransferase activity (1); thiopurine S-methyltransferase activity (1); mRNA methyltransferase activity (11); rRNA methyltransferase activity (23); protein-glutamate O-methyltransferase activity (1); site-specific DNA-methyltransferase (adenine-specific) activity (2); polyprenyldihydroxybenzoate methyltransferase activity (1); catechol O-methyltransferase activity (2); arginine N-methyltransferase activity (13); lysine N-methyltransferase activity (57); tRNA (guanine) methyltransferase activity (12); tRNA (adenine) methyltransferase activity (5); tRNA (cytidine) methyltransferase activity (10); acetylserotonin O-methyltransferase activity (1); glycine N-methyltransferase activity (1); protein-L-histidine N-tele-methyltransferase activity (2); protein C-terminal leucine carboxyl O-methyltransferase activity (1); thiol S-methyltransferase activity (2); tRNA (uracil(54)-C5)-methyltransferase activity, S-adenosyl methionine-dependent (2); guanidinoacetate N-methyltransferase activity (1); carnosine N-methyltransferase activity (1); amine N-methyltransferase activity (1); arsenite methyltransferase activity (2); protein-glutamine N-methyltransferase activity (4); histamine N-methyltransferase activity (2); 3-demethylubiquinol 3-O-methyltransferase activity (1); RNA cap trimethylguanosine synthase activity (1); N-terminal protein N-methyltransferase activity (2); protein-cysteine methyltransferase activity (2); protein-L-histidine N-pros-methyltransferase activity (2); 3-demethylubiquinone 3-O-methyltransferase activity (1); diphthine methyl ester synthase activity (1); RNA 5'-gamma-phosphate methyltransferase activity (1)
